# GOBP_NUCLEAR_TRANSCRIBED_MRNA_CATABOLIC_PROCESS_DEADENYLATION_INDEPENDENT_DECAY

Organism: Homo sapiens
Source: MSigDB 2026.2.Hs, GO biological process

nuclear-transcribed mRNA catabolic process, deadenylation-independent decay

Members (8):
CNOT4, DCP1A, DCP1B, EDC3, EDC4, PNRC2, ZFP36, ZFP36L1

Exact source: GO:0031086
